Organism: Drosophila melanogaster
Source: FlyEnrichr library GO Biological Process 2018
Set type: genes annotated to a Gene Ontology biological process

Genes (14):
Zwilch, BubR1, BuGZ, Mps1, Bub3, Bub1, Zw10, alphaTub85E, rod, Mgtor, alphaTub84B, Mad1, Chro, mad2

Gene list: spindle assembly checkpoint (GO:0071173)
